Compound: VESNARINONE
Species: Homo sapiens
Database: Probes & Drugs

Targets (7):
- AR (androgen receptor): biochemical pActivity 5.6
- KCNH2 (potassium voltage-gated channel subfamily H member 2): inhibitor; biochemical pActivity 5.36; cellular pActivity 5.96
- NR3C1 (nuclear receptor subfamily 3 group C member 1): biochemical pActivity 5.1
- PDE3A (phosphodiesterase 3A): inhibitor; biochemical pActivity 4.97
- PDE3B (phosphodiesterase 3B): biochemical pActivity 5.21
- PGR (progesterone receptor): biochemical pActivity 4.92
- SLC6A4 (solute carrier family 6 member 4): biochemical pActivity 4.68
